# multiple acyl-CoA dehydrogenase deficiency

Organism: Rattus norvegicus
Source: Rat Genome Database disease ontology annotations
Evidence codes: ISO sequence orthology

An inherited metabolic disorder characterized by the body's inability to break down proteins and fats to produce energy. It is a disorder of fatty acid, amino acid, and choline metabolism and has an autosomal recessive inheritance pattern. It has material basis in mutations in the ETFA, ETFB and ETFDH genes. It presents three clinical phenotypes: a neonatal-onset form with congenital anomalies (type I), a neonatal-onset form without congenital anomalies (type II), and a late-onset form (type III). The neonatal-onset forms are usually fatal.

Genes annotated directly (8):
- Tgfbr2 (transforming growth factor, beta receptor 2): ISO from ClinVar PMID:25326637
- Etfb (electron transfer flavoprotein subunit beta): ISO from CTD; ISO from OMIM; ISO from ClinVar PMID:12706375
- Msh6 (mutS homolog 6): ISO from ClinVar PMID:21437237
- Etfa (electron transfer flavoprotein subunit alpha): ISO from CTD; ISO from OMIM; ISO from ClinVar PMID:12486872
- Etfdh (electron transfer flavoprotein dehydrogenase): ISO from CTD; ISO from OMIM; ISO from ClinVar PMID:12359134
- Madd (MAP-kinase activating death domain): ISO from ClinVar PMID:25741868
- Cftr (CF transmembrane conductance regulator): ISO from ClinVar PMID:10923036
- Flad1 (flavin adenine dinucleotide synthetase 1): ISO from ClinVar PMID:27259049

Identifier: DOID:0060358
Synonyms: Electron Transfer Flavoprotein Deficiency; electron transfer flavoprotein ubiquinone oxidoreductase deficiency; ETHYLMALONIC-ADIPICACIDURIA; Ethylmalonic Adipic Aciduria; Ethylmalonic-Adipic Acidurias; MADD
Parent terms: is a mitochondrial metabolism disease; is a amino acid metabolic disorder
Child terms with annotated genes: Glutaric Aciduria 2 (1)
